Organism: Homo sapiens
Source: Rat Genome Database disease ontology annotations
Evidence codes: IAGP association of genotype and phenotype

Genes annotated directly (1):
- BORCS8 (BLOC-1 related complex subunit 8): IAGP from OMIM

Disease: NEURODEGENERATION, INFANTILE-ONSET, WITH OPTIC ATROPHY AND BRAIN ABNORMALITIES
This disease is an autosomal recessive disorder characterized by global developmental delay, impaired intellectual development, hypotonia, limb spasticity, muscle wasting, dysmorphic facies, optic atrophy, leuko-axonopathy with hypomyelination, and neurodegenerative features with prevalent supratentorial involvement.
Identifier: DOID:9009261
Synonyms: infantile-onset neurodegeneration with optic atrophy and brain abnormalities; NDOABA; NEURODEGENERATION, INFANTILE-ONSET, WITH OPTIC ATROPHY AND STRUCTURAL BRAIN ABNORMALITIES 1
Parent terms: is a neurodegenerative disease; is a optic atrophy; is a Nervous System Malformations
